# pantothenate transmembrane transporter activity (GO:0015233)

Organism: Homo sapiens
Source: miEAA, GO Annotations indirect mature

microRNAs (43):
hsa-let-7a-5p hsa-let-7b-5p hsa-let-7c-5p hsa-let-7d-5p hsa-let-7e-5p hsa-let-7f-5p hsa-let-7g-5p hsa-let-7i-5p hsa-miR-1252-3p hsa-miR-1294 hsa-miR-139-3p hsa-miR-24-3p hsa-miR-27b-3p hsa-miR-3138 hsa-miR-3148 hsa-miR-3184-5p hsa-miR-3529-5p hsa-miR-3662 hsa-miR-3689d hsa-miR-379-5p hsa-miR-3927-3p hsa-miR-423-5p hsa-miR-424-3p hsa-miR-4327 hsa-miR-4458
hsa-miR-4500 hsa-miR-4524a-3p hsa-miR-4524b-3p hsa-miR-4712-3p hsa-miR-4802-5p hsa-miR-548c-3p hsa-miR-577 hsa-miR-6085 hsa-miR-6124 hsa-miR-6134 hsa-miR-636 hsa-miR-6515-3p hsa-miR-6813-5p hsa-miR-6831-5p hsa-miR-6851-5p hsa-miR-7854-3p hsa-miR-877-3p hsa-miR-98-5p
